Organism: Rattus norvegicus
Source: Rat Genome Database disease ontology annotations
Evidence codes: ISO sequence orthology

Genes annotated directly (1):
- Cd59b (CD59b molecule): ISO from CTD; ISO from OMIM; ISO from ClinVar PMID:25741868

Disease: CD59 Deficiency
Identifier: DOID:9001643
Synonyms: HACD59; HEMOLYTIC ANEMIA, CD59-MEDIATED; HEMOLYTIC ANEMIA, CD59-MEDIATED, WITH OR WITHOUT IMMUNE-MEDIATED POLYNEUROPATHY; HEMOLYTIC DISEASE OF FETUS OR NEWBORN DUE TO ISOIMMUNIZATION; PRIMARY CD59 DEFICIENCY
Parent terms: is a hemoglobinuria; is a hemolytic anemia
